Set: KAT8
Species: Homo sapiens
Database: Harmonizome dataset Pathway Commons Protein-Protein Interactions
Description: K(lysine) acetyltransferase 8. This gene encodes a member of the MYST histone acetylase protein family. The encoded protein has a characteristic MYST domain containing an acetyl-CoA-binding site, a chromodomain typical of proteins which bind histones, and a C2HC-type zinc finger. Multiple transcript variants encoding different isoforms have been found for this gene. [provided by RefSeq, Feb 2012] (NCBI Entrez Gene Database, 84148)
Link: http://www.ncbi.nlm.nih.gov/gene/84148
Set type: interacting protein
Association: protein-protein associations from low-throughput or high-throughput protein-protein interaction data
Measurement: association by data aggregation

Genes (100):
ABCD3, AKAP11, ASH2L, ATAD3B, ATM, BACC1, BAZ2A, BMAL1, BRD4, CCNA2, CDKN2A, CHD8, CREBBP, CTBP2, DCAF7, DDB1, DYNLL1, DYRK1B, E2F6, ELOA, ENAH, EP300, EP400, ESRRA, FAM117A,
FAM117B, FAM53C, FOXK1, FOXP3, GLCCI1, GMNN, H2AX, H3C2, H4C6, HCFC1, HECW2, INO80C, KANSL1, KANSL2, KANSL3, KAT2A, KAT5, KIAA0232, KMT2A, KMT2D, LAS1L, LZTS2, MCRS1, MEN1, MGA,
MORF4L1, MSL1, MSL2, MSL3, OGT, PAF1, PELP1, PHF20, PHF20L1, PPP1CB, PPP1R3F, PRKACA, PRKAR1A, PRKDC, PRPF31, PTGES3, RB1, RBBP5, RBL1, RBL2, RNF169, RNF2, RUVBL1, RUVBL2, SENP3,
SETD1A, SIPA1L1, SIPA1L2, SIPA1L3, SIRT1, SKI, SMARCA4, TAF1, TAF4, TAF6, TAF7, TAF9, TECR, TEX10, TNK2, TP53, TPR, TROAP, TRRAP, USP11, WDR5, WDR6, YWHAE, YWHAZ, ZNF516
